Disease: glaucoma
Species: Xenopus laevis
Database: Alliance of Genome Resources disease annotations
Description: An eye disease that is characterized by an unstable or a sustained increase in the intraocular pressure which the eye cannot withstand without damage to its structure or impairment of its function.
Identifier: DOID:1686
Synonyms: glaucomas
Parent terms: is a eye disease; is a ocular hypertension
Child terms with annotated genes: primary congenital glaucoma (4); proximal renal tubular acidosis-ocular anomaly syndrome (2); Weill-Marchesani syndrome 2 (2); anterior segment dysgenesis 3 (2); anterior segment dysgenesis 4 (2); open-angle glaucoma (83); phacogenic glaucoma (24); angle-closure glaucoma (29); neovascular glaucoma (6); Early-Onset Glaucoma (2)
Evidence codes: IEA electronic annotation

Associated genes (51):
- opa1.S (optic atrophy 1 (autosomal dominant) S homeolog): implicated via orthology, IEA based on OPA1 (Hsa)
- muc5ac.S (mucin 5AC, oligomeric mucus/gel-forming S homeolog): marker via orthology, IEA based on MUC5AC (Hsa)
- serpine1.L (serpin peptidase inhibitor, clade E (nexin, plasminogen activator inhibitor type 1), member 1 L homeolog): marker via orthology, IEA based on SERPINE1 (Hsa)
- ago2.L (argonaute 2, RISC catalytic component L homeolog): implicated via orthology, IEA based on AGO2 (Hsa)
- apoa4.S (apolipoprotein A4 S homeolog): marker via orthology, IEA based on APOA4 (Hsa)
- opa1.L (optic atrophy 1 (autosomal dominant) L homeolog): implicated via orthology, IEA based on OPA1 (Hsa)
- lingo1.S (leucine rich repeat and Ig domain containing 1 S homeolog): implicated via orthology, IEA based on LINGO1 (Hsa)
- hdac1.L (histone deacetylase 1 L homeolog): marker via orthology, IEA based on HDAC1 (Hsa)
- mmp9.S (matrix metallopeptidase 9 gene 1 S homeolog): marker via orthology, IEA based on MMP9 (Hsa)
- jun.S (jun proto-oncogene S homeolog): marker via orthology, IEA based on JUN (Hsa)
- eef2.2.S (eukaryotic translation elongation factor 2, gene 2 S homeolog): implicated via orthology, IEA based on EEF2 (Hsa)
- apoa4.L (apolipoprotein A4 L homeolog): marker via orthology, IEA based on APOA4 (Hsa)
- rftn1.S (raftlin, lipid raft linker 1 S homeolog): marker via orthology, IEA based on RFTN1 (Hsa)
- pbx1.S (pre-B-cell leukemia homeobox 1 S homeolog): marker via orthology, IEA based on PBX1 (Hsa)
- optn.L (optineurin L homeolog): implicated via orthology, IEA based on OPTN (Hsa)
- muc5ac.L (mucin 5AC, oligomeric mucus/gel-forming L homeolog): marker via orthology, IEA based on MUC5AC (Hsa)
- jun.L (jun proto-oncogene L homeolog): marker via orthology, IEA based on JUN (Hsa)
- epo.S (erythropoietin S homeolog): implicated via orthology, IEA based on EPO (Hsa)
- foxc1.S (forkhead box C1 S homeolog): implicated via orthology, IEA based on FOXC1 (Hsa)
- wdr36.L (WD repeat domain 36 L homeolog): implicated via orthology, IEA based on WDR36 (Hsa)
- selenbp1.L (selenium binding protein 1 L homeolog): marker via orthology, IEA based on SELENBP1 (Hsa)
- hnf4a.S (hepatocyte nuclear factor 4 alpha S homeolog): marker via orthology, IEA based on HNF4A (Hsa)
- bdnf.L (brain-derived neurotrophic factor L homeolog): implicated via orthology, IEA based on BDNF (Hsa)
- foxc1.L (forkhead box C1 L homeolog): implicated via orthology, IEA based on FOXC1 (Hsa)
- cntf.L (ciliary neurotrophic factor L homeolog): implicated via orthology, IEA based on CNTF (Hsa)
- cfh.S (complement factor H S homeolog): marker via orthology, IEA based on CFH (Hsa)
- sncg.L (synuclein gamma L homeolog): marker via orthology, IEA based on SNCG (Hsa)
- bdnf.S (brain-derived neurotrophic factor S homeolog): implicated via orthology, IEA based on BDNF (Hsa)
- selenbp1.S (selenium binding protein 1 S homeolog): marker via orthology, IEA based on SELENBP1 (Hsa)
- mmp9.2.L (matrix metallopeptidase 9 gene 2 L homeolog): marker via orthology, IEA based on MMP9 (Hsa)
- foxd3.L (forkhead box D3 L homeolog): marker via orthology, IEA based on FOXD3 (Hsa)
- ago2.S (argonaute 2, RISC catalytic component S homeolog): implicated via orthology, IEA based on AGO2 (Hsa)
- foxd3.S (forkhead box D3 S homeolog): marker via orthology, IEA based on FOXD3 (Hsa)
- serpine1.S (serpin peptidase inhibitor, clade E (nexin, plasminogen activator inhibitor type 1), member 1 S homeolog): marker via orthology, IEA based on SERPINE1 (Hsa)
- pbx1.L (pre-B-cell leukemia homeobox 1 L homeolog): marker via orthology, IEA based on PBX1 (Hsa)
- eef2.L (eukaryotic translation elongation factor 2, gene 1 L homeolog): implicated via orthology, IEA based on EEF2 (Hsa)
- ptgs1.S (prostaglandin-endoperoxide synthase 1 S homeolog): marker via orthology, IEA based on PTGS1 (Hsa)
- sncg.S (synuclein gamma S homeolog): marker via orthology, IEA based on SNCG (Hsa)
- wdr36.S (WD repeat domain 36 S homeolog): implicated via orthology, IEA based on WDR36 (Hsa)
- fas.S (Fas cell surface death receptor S homeolog): marker via orthology, IEA based on FAS (Hsa)
- epo.L (erythropoietin L homeolog): implicated via orthology, IEA based on EPO (Hsa)
- optn.S (optineurin S homeolog): implicated via orthology, IEA based on OPTN (Hsa)
- mmp9.2.S (matrix metallopeptidase 9 gene 2 S homeolog): marker via orthology, IEA based on MMP9 (Hsa)
- hnf4a.L (hepatocyte nuclear factor 4 alpha L homeolog): marker via orthology, IEA based on HNF4A (Hsa)
- myoc.S (myocilin, trabecular meshwork inducible glucocorticoid response S homeolog): implicated via orthology, IEA based on MYOC (Hsa)
- eef2.S (eukaryotic translation elongation factor 2, gene 1 S homeolog): implicated via orthology, IEA based on EEF2 (Hsa)
- lingo1.L (leucine rich repeat and Ig domain containing 1 L homeolog): implicated via orthology, IEA based on LINGO1 (Hsa)
- myoc.L (myocilin, trabecular meshwork inducible glucocorticoid response L homeolog): implicated via orthology, IEA based on MYOC (Hsa)
- rftn1.L (raftlin, lipid raft linker 1 L homeolog): marker via orthology, IEA based on RFTN1 (Hsa)
- cfh.L (complement factor H L homeolog): marker via orthology, IEA based on CFH (Hsa)
- hdac1.S (histone deacetylase 1 S homeolog): marker via orthology, IEA based on HDAC1 (Hsa)

Further genes annotated to more specific terms (99):
cyp1b1.S, myrf.L, tp53.L, edn1.L, edn1.S, adipoq.S, gstt1.L, nos3.L, loxl1.L, mbl2.L, mmp1.L, il6.L, meis2.S, lamb2.L, adrb1.S, cyp1b1.L, apoe.L, loxl1.S, il10.L, cav2.S, tnf.L, cdkn1a.S, cdkn1a.L, fbn1.S, il6.S,
lamb2.S, adrb2.L, ntf4.S, ntm.S, slc4a4.S, esr2.L, cav1.S, clu.L, hgf.L, tnf.S, efemp1.L, pitx2.S, meis2.L, cat.L, col18a1.S, thbs1.S, sod2.L, anapc2.L, myrf.S, glul.S, mthfr.S, hgf.S, ogg1.L, col6a3.S, tp53.S,
gmds.S, fbn1.L, pitx2.L, glul.L, cav1.L, adrb2.S, gmds.L, col18a1.L, mmp1.S, mthfr.L, cat.2.S, sbf2.L, adipoq.L, vegfa.S, adrb1.L, crp.2.L, efemp1.S, tek.L, ntf4.L, cat.2.L, tbk1.S, tbk1.L, apoe.S, cat.3.S, sbf2.S,
col6a3.L, cdkn2b.S, sod1.L, sod1.S, crp.2.S, acvr1.L, crp.4.L, acvr1.S, crp.L, stra6.L, stra6.S, gstm1.S, ntm.L, afap1.L, il10.S, sod2.S, thbs1.L, cdkn2b.L, cat.3.L, tek.S, slc4a4.L, cav2.L, afap1.S, vegfa.L
